microRNA set: GO0045576 mast cell activation
Species: Homo sapiens
Database: miEAA, miRWalk GO mature

microRNAs (5):
hsa-miR-34a-5p hsa-let-7b-5p hsa-miR-423-5p hsa-miR-335-5p hsa-miR-505-3p
